Set: GOBP_NERVOUS_SYSTEM_PROCESS
Species: Homo sapiens
Database: MSigDB 2026.2.Hs, GO biological process
Description: nervous system process
Exact source: GO:0050877

Members (1264):
OR6Y1, OR51H1, SLC24A2, OR2J3, RIC8B, OR2AG1, ADRB2, EYA4, STRA6, TUSC3, OR4E1, OR6B1, OR5M8, OR5B21, OR10G2, KCNAB2, OR9I1, DRD3, SLC26A4, BACE1, GCH1, GRM1, PAX6, LHFPL3, OR4K17,
OR2A25, PNOC, OR2T35, EN1, PIGR, GRIA1, OR5H1, GNAT3, OR8J3, HTR2C, ITPR3, OR5H15, OR8B12, GNAL, USH1G, OR6N1, KCNK9, MYO7A, OR12D2, SCN11A, ZIC2, ITGA2, OR10H4, OR4F17, ST3GAL4,
OR52B6, GNAT1, CACNG3, OR4K15, PDE6D, OR10AD1, RTP5, TAS2R8, OR8D4, TAAR9, KCNA1, PDYN, PTPRQ, OR2M4, OR2C1, ZNF354A, S1PR1, OR1P1, OR10J6P, OR1F12P, OR5D13, CRYZ, OR52H1, IMPG1, OR2M7,
OR6C2, OR5D3, OR5AS1, ADORA2A, RGR, CCN3, CST7, OR1A2, OR9K2, CHRNA4, GFY, C5AR1, CRYBB1, TNNT1, OR4C46, SCN9A, TULP2, CABP1, PDZD7, OR10AG1, OR13C3, CST1, GAA, PDE6B, DRD2,
OR2K2, OR2S2, PTN, TAS2R9, OR8S1, EPHB2, OR4M2B, TMC7, CHMP2B, NCMAP, OR2T8, OR1A1, OR10W1, CLDN5, UNC79, OR10J5, OR13C8, PLCB1, AFF3, OR10A4, PRR4, OR4F6, PRPH2, VN1R2, SAG,
NFATC4, EGR1, OR1N1, GRIK2, ATP8B1, OR5A2, LOXHD1, OMP, OR51J1, AVP, TAS2R13, MAP1A, CNGA3, OR2AT4, OR4A15, OR2D2, RIMS1, GHSR, NYX, SHISA7, OR5D14, OR11H4, CABP5, OR51B4, GRP,
OR1M1, PLK2, CACNG8, OR11H12, OR2T3, OPN1MW3, CA3, DMPK, OR5K2, GRPR, OR2D3, OR2T4, GPR88, OR10H2, OR8B3, OR56A5, PCSK1N, OR7G3, OR10A2, NTSR2, LRIG1, TMIE, INSR, KCNE1, GNAT2,
SYT1, LHFPL5, PRKN, OR10D4P, OR5AK3P, MPP2, SPTBN4, KBTBD13, OR52B2, KIFC3, OR4N5, OR5H2, VSX1, EIF2AK4, OR1L1, CNGA1, CABP4, OR10S1, OR52M1, OR4C45, OR2L3, CRYGD, OR5J2, SOD1, AFF1,
OR13C2, OR4A5, OR6M1, BIRC5, STRIT1, NEDD9, OR2A5, OR7D4, ATP1A2, OPA3, OR4F21, OR10AC1, OR9G1, CALHM3, OR1G1, SLC24A1, OR51M1, SPNS2, PLCB2, COL18A1, OR8B8, OR2A2, OR10A5, OR10K2, KCNMB1,
OR9A1P, OR14A2, OR51L1, CCL2, OR52Z1, CHRNA9, GALR2, OR2A14, OR52E2, SYT11, CACNG5, HLA-DRA, OR51B5, ADGRV1, CNGB3, OR12D3, SLC52A3, CLRN3, OR2M3, INS, PENK, TAS2R60, GPR158, SLC1A4, CRX,
TAS2R4, TGFBI, OPRK1, OR2T33, VAX2, OR13J1, AFF2, TENM4, HSP90AA1, PHOX2B, OR10Z1, OR5T1, GRAP, OR2AJ1, OR10A3, OR10H1, OR2A7, ZFHX2, RDH11, DMD, OR52B4, OR1N2, OR52A1, GSK3A, OR5F1,
OR13H1, NIPBL, OR10T2, CASQ1, OR5K1, OR1E3, EYA1, OR2AK2, NDP, TAS2R50, GJA3, OR4N4, RD3, OR8G1, IL10RA, KLK8, OR4A16, LCE1D, OR6N2, DRD4, OR5L2, OR6J1, TULP1, OR9A2, RAB3GAP1,
RAG1, OR5I1, OR1L4, ATF6, EYA3, ATP6V1B1, AGTPBP1, SCNN1A, CHRD, CCL11, UCN, STAC2, CACNG7, OR5AL1, RPE65, OR10D3, RHO, CNGA4, OPRPN, HTT, OR10R2, FMR1, OR6C4, RELN, S100B,
MYO3B, GPATCH11, TBC1D24, MRGPRX1, OR9Q2, UNC13B, TAS2R1, RAB28, CRYGB, SETD5, OR8H3, OR4D5, GRM7, VN1R4, ADGRD1, RRH, FOXB1, CNGB1, GPRASP3, TAFA2, ACE2, OR52N4, OR4C15, TMEM100, RGS14,
MYH3, OR6C1, FSCN2, OR6B2, DHRS3, GPR179, RGS9BP, OR52P1, CASP3, OR2T1, ROM1, OR2L8, LHFPL4, OR14I1, OR8A1, KAT2A, MYO15A, KCNK4, CRYBB3, CDH23, SARM1, OR8D1, TAC4, CCR2, MTMR2,
SCN4B, HOMER2, OR8U1, CDC14A, MTNR1B, MAPK8IP2, PAFAH1B1, FKBP1A, CHMP4B, PICALM, OR2B11, CLRN2, MARVELD2, NRXN1, MB, EIF2AK3, OR6S1, NRXN3, OR5P2, OR51V1, CHRM1, PTEN, TCAP, TAS1R3, OR13C9,
GLP1R, OR52E8, OR10G8, OR4D9, OR8B2, LPIN1, NLGN4Y, OR8G5, GUCA1ANB-GUCA1A, OR10Q1, B2M, SOBP, P2RX1, CRYBB2, DDO, OR1D2, OR5AN1, GLRB, OR1J4, CHRNA6, KIT, OR5M3, RABGGTB, GRM8, SRF,
PRKAR1B, RS1, NIPSNAP1, OR8U3, SPX, OR6P1, PIRT, OTOGL, OR4A4P, ALDH7A1, GSK3B, P2RX4, GALR3, PDE6G, OR52I2, OR2T12, OR8K3, SIX3, P2RX6, OR2B8, GSDME, ABCA4, OR51A4, RLBP1, CPEB3,
OR6X1, GRM5, GBA1, OR5H6, MRGPRX4, OR52L1, HOXA1, OR10G6, EIF4A3, TTBK1, LILRB2, NOG, CRH, OR2H2, GRIN2A, EEA1, CAMK4, OR4M2, STAC, LRP2, RETREG1, OBP2A, ANK3, OR51G1, OR3A3,
OR13C6P, PGRMC1, RBP3, OR10K1, SCNN1G, TNF, OR6V1, CHRNE, YTHDF1, OR5T2, FGF12, OR51F1, TNNI2, ADRA2A, SHANK2, TAAR5, RCSD1, ROCK2, SHROOM4, OR4C3, OR6K2, OR3A2, COL11A1, TRPA1, OR13D1,
NRL, OR4L1, CRYBA1, NMU, OR52K1, ADORA1, PTPRZ1, P2RX7, OR8G3, PTCHD1, OR4D1, ARMCX5-GPRASP2, NOTCH1, SERPINF1, OR10H5, DRD1, OR4C16, TPRN, CARTPT, SYNJ1, OR8K1, ATXN7, OR2J2, ARC, KRT12,
CST4, BAIAP2, OR4K14, CTNS, CIC, OR2L5, MYH8, LRIG2, PTK2B, OR11H1, OR5D16, AFF4, ATXN1, TECTA, OR52N5, OR5L1, CHUK, LCN2, PTGES, OR5V1, SLC8A3, CRYM, OR9Q1, NPY2R, KCNJ11,
RNF10, OPA1, GNAS, GHRL, JAM2, PROK2, EEF2, CHRNG, TNFRSF1B, PRKCA, MEF2C, ANKRD24, TAS2R7, OR7C2, OR2G2, PIEZO2, OR4F16, PIAS1, TAC1, DCDC2, ACTN3, TAS2R2, OR5AC2, FGF13, CABP2,
OR2T10, MYH14, TAAR3P, CHRNB1, HPN, CNGA2, PCDH15, TPPP, GPI, OR4A47, OR4D6, CACNA2D4, GSTO1, OR8H1, ESPNL, BSND, ABCA7, PRKD1, OPN1LW, TTN, TREM2, KCNMB2, SLC2A4, OR2I1, EGFR,
TAS2R40, MYO9A, CLIC5, OR7D2, OR4X1, OR4F5, EPS8L2, NOS3, OR14K1, ITGAX, SYNM, OPRM1, GJB6, SULT2A1, TAS2R19, UGT2A1, TMC1, OR9H1, OR7E24, POU4F3, DNAJB6, CAMK2N1, OAT, TFAP2A, NF1,
OR7A10, PJVK, OR51I2, TAS2R3, TAS1R1, ZMYND8, MIR342, ZNF488, CRYGN, PRKCZ, LRIG3, SYT4, OR5BS1, TBL1X, NR2E3, CEP250, OR7C1, OR1S2, ARR3, TNNI3, OPN1MW2, SFRP5, OR6C6, OR51E1, DOP1B,
OR1F2P, OR56B1, OR11A1, FOXO6, EGR2, OR1I1, OR51G2, TBX1, MDK, OR5AP2, OR11H2, OTOS, RNF220, DICER1, CALHM1, SCRN3, OR5B17, PLN, CBLN1, OR52E4, SCN2A, BEST2, CHRNB2, RABGGTA, HTR2A,
SMR3B, OR10P1, ATP8A2, GLRA1, MAPT, OR2AG2, OR9A4, OR5H14, RGS21, OR8I2, OR2A4, CLRN1, OR5P3, OR10G9, LGMN, GSTM2, GRID2, PAX2, KCNMB3, OR2W3, OR2T11, BEGAIN, OR1E1, WDR1, SLC4A10,
OR8G2P, WHRN, CREB1, FFAR4, OR13G1, PKD2L1, OR8B4, OR5H8, OR6T1, OR6C65, INSYN2A, TMEM25, ABLIM1, GPR171, PKD1L3, OR4F4, CHRNB3, OR2T34, LINS1, OR5B12, PIP, AVPR1A, CDK18, ADCY3, OR4K1,
CEMIP, PVALEF, GABRB3, POU3F4, OR8U8, OR1L8, OR10H3, APOE, CST2, OR52E5, MIR762, TNNC1, OR1K1, EDNRA, OR2B2, OR10V1, SCN1A, MKKS, OR5D18, OR56A4, VPS35, OR2C3, OR10A7, TNNI1, TMEM63B,
OR4Q2, OR51S1, SCN4A, OTOR, OPN1SW, OR2M2, OR10C1, EP300, ACP3, VN1R17P, SLC17A7, OR2W6P, TAS2R5, RIMS2, STX1A, COL11A2, SIGMAR1, DAG1, CD36, SIX6, NRGN, TMEM150C, ARRB2, AOC2, UBA5,
TRPV2, TTC8, COL4A3, OR6B3, OR7G2, OR4P4, LPO, BLOC1S6, AIPL1, NLGN4X, OR5AC1, ATP2A1, OR1R1, PPEF1, GUCA1B, TYR, NLGN3, TAS2R31, IGF1, OR51A7, OR14C36, OR52D1, OR13C7, OR11G2, ASIC1,
TAS2R43, SMR3A, ATAD1, EPHB1, OR2T5, USH1C, SCN10A, GRXCR2, GLRA3, DCANP1, VN1R1, OR13F1, IL10, RP1, OR8U9, OR1C1, RGS4, MMP24, OR56A1, ATP6V0A4, VN1R3, NSUN5, PDE6A, OR5AR1, SLC29A1,
OR4A8, OR2W5, TAS2R39, SCNN1B, OR13A1, OR2AE1, KAT2B, CHM, OR7A5, OR52N2, OR4M1, OR4K13, OR4D2, OR6C74, TAS2R38, OR4S2, OR51F2, CALB1, OR4K2, OR5B3, MUSK, OR4F29, SLC6A4, TACR3, OR4C13,
KCNK3, GUCY2D, EIF4EBP2, ARRB1, ADCY8, OR51T1, OR12D1, OPN1MW, OR52J3, GPER1, OR2H1, OR4E2, COL2A1, OR4B1, MET, NALCN, OR5C1, GPR143, CRYBG3, TAS2R42, TAS2R20, GNAQ, NDUFB9, PARD3, PPEF2,
BRSK1, MRGPRX2, OR52E1, SLC26A5, MRGPRD, OR4D11, FEN1, CCL3, CHRNA10, CHRNA1, CRYBA4, RPGR, OR4Q3, GRM6, MFSD2A, OR51D1, GTF2A1L, COCH, OR6C70, MAPK1, OTOF, PRCD, RP2, GNG13, CLSTN2,
RDH12, DKK1, OR52K2, OR52N1, CRYGA, PSEN1, MME, COL1A1, OR56A3, ANO9, OR52W1, OBP2B, JAKMIP1, OR9G4, OR5A1, PRDM12, MYO3A, CHRNB4, NXNL2, CHRNA5, MAPK3, CTSS, NLGN1, SCNN1D, PDE6H,
WNT7A, MYO1A, OR5G3, OR2F1, ALOXE3, SHANK1, OR1Q1, OR2T7, NETO1, OR11H6, ANO1, GRXCR1, NDRG4, OR4X2, OR4C6, OR1D4, OR10G4, INSYN1, ABAT, MYH7, TACR1, PDE6C, OR7A17, OR4C12, RGS16,
OR2M5, OR51Q1, CA6, NPAS4, OR8K5, OR5M10, ATXN1L, SSH1, EFEMP1, NTF4, C12orf57, OR6K3, CHRND, OR4C5, OR1B1, MAGT1, OR5M9, OR7G1, TH, OR51B6, JPH3, OR6C3, OR10J1, SLC24A4, QKI,
OR4K5, ATPSCKMT, OR6Q1, OR7A2P, CUX2, EML2, IMPG2, OR13C5, KCNJ2, OR5W2, OXT, TAS2R14, KCNQ1, RTP2, OR2B6, CHRFAM7A, SHANK3, TMPRSS3, CRHBP, RASGRF1, AZGP1, GRIN2B, TNNT3, OR11L1, TMEM108,
APP, TSPEAR, PPP1R9B, STAC3, VLDLR, SCN1B, GUCA1A, ATP2B2, OR2F2, NTRK1, OR51A2, CHRNA2, MYO7B, OR5T3, OR14L1, GRIN2C, GPR155, CHMP4A, OR2AP1, SYNPO, OR4K3, RIPOR2, FABP5, OR2W1, NTSR1,
OR51B2, CTNNA2, DLG4, OR5M11, PRNP, CCDC50, NRXN2, DVL1, NPFF, OR2T6, OR1L3, WFS1, BBS2, ASIC2, ASIC3, EYS, CEACAM16, CRYAA, CEBPB, ROR1, OR5B2, OR10X1, GATM, OR3A1, OR1J2,
CHRNA7, TAS1R2, UNC80, USH2A, GRK1, KCNMB4, OR5K4, OR2V1, RDH5, CRYBA2, OR6C76, OR14A16, ASIC5, TAS2R41, RAX, DNAAF11, SLC8A2, LDLR, OR51I1, CYFIP1, OR2L13, KCNQ4, NLGN2, TAS2R16, METTL23,
CHRNA3, NRDC, OR10G3, BCHE, OR2T27, OPN4, OR2A12, TPP1, TMEM87A, DEAF1, PRRT2, OR5AK2, CNTNAP1, OR4D10, MGAT3, OR13C4, OR1E2, KCNA2, TLR2, OR4F15, PITPNA, OR10A6, NHERF1, CAV3, OR1S1,
SERPINB6, TRPV1, OR56B4, TACR2, SLC1A1, OR2T2, TMC2, TRPM1, OR2V2, OR14J1, GLRA2, VTI1A, TRPM8, PRKCG, OR6F1, REST, ACSS2, TNNC2, USP53, OR11H7, TACSTD2, DGCR2, P2RX2, OR6A2, OR1J1,
MYH1, FOS, PJA2, CRYGS, CCDC66, UNC119, GRIN2D, OR4S1, DRAM2, TAS2R45, GRIN1, ELOVL4, OR9G9, CACNG4, OR5AU1, TIFAB, OR56B2, ABCC8, OR8H2, PPP3CB, MTOR, TAAR6, FYN, CHD7, RAPGEF3,
OR6C68, OR52R1, AMFR, SLC1A7, OR4N2, CNTNAP2, LRRN4, OR2B3, OR2A42, P2RX5, TNFRSF21, OPRL1, TMEM120A, RTP4, TMEM98, OR1L6, GUCY2F, OR52E6, OR2G6, OR2T29, MGLL, KCND2, RTP3, OR2G3, STX4,
OR10J4, UBR3, RDH10, CBR3, GUCA1C, CLN3, RTP1, MECP2, CRYGC, NEUROG1, TAS2R10, STX1B, CXCL12, CACNA1D, SOX10, SOD2, LRRK2, CCDC78, FAM107A, OR8J2, MIR30B, OR51E2, NMB, NPR2, MIR324,
OR2Z1, OR52I1, DIAPH1, OR4F3, AQP4, RDH8, OR8J1, MYCBP2, CACNG2, MIR455, OR4C11, OPN5, OR52A4P, REEP6, POU6F2, ADNP, TUBA1A, AGER, TAS2R30, OR1D5, KCNK2, OR2L2, CALCA, TSHZ3, BGLAP,
ABL1, MAG, RP9, RCVRN, OR52L2P, GPR148, HCRT, BEST1, OR10J3, OR2A1, NTRK2, JSRP1, BBS4, OR5K3, SYT10, P2RX3, PAX3, SNAI2, SLC45A4, DCTN1, OR2J1, OR52A5, OR2Y1, LUM, MYRF,
CACNA1F, OR8D2, OR5M1, AKT1, SLC6A1, TMPRSS11E, OR10G7, OR6K6, OR6C75, OR51C1, OR1F1, TAS2R46, NALF1, LHCGR
